# homoserine kinase activity

Organism: Candidozyma auris
Source: Gene Ontology annotations
Aspect: molecular function
Evidence codes: IEA electronic annotation

Catalysis of the reaction: L-homoserine + ATP = O-phospho-L-homoserine + ADP + 2 H+.

Genes annotated directly (1):
- CJI97_001157: enables, IEA

Identifier: GO:0004413
Parent terms: is a phosphotransferase activity, alcohol group as acceptor; is a amino acid kinase activity
